TG(14:0/22:4(7Z,10Z,13Z,16Z)/24:1(15Z))
Homo sapiens, Harmonizome dataset HMDB Metabolites of Enzymes

Link: http://www.hmdb.ca/metabolites/HMDB42705
Set type: metabolite
Association: protein-metabolite associations by manual literature curation
Measurement: association by literature curation

Genes (34):
APOA1 APOA4 APOA5 APOB APOC3 APOE CD36 CEL CES1 CETP CPT1A CPT1B CPT2 DGAT1 DGAT2 LIPA LIPC LIPE LIPF LIPG LPL MGLL MOGAT1 MOGAT2 MOGAT3
MTTP P4HB PLB1 PNLIP PNLIPRP1 PNLIPRP2 PNPLA3 PNPLA4 SLC27A1
